Organism: Xenopus tropicalis
Source: Gene Ontology annotations
Aspect: molecular function
Evidence codes: IBA biological aspect of ancestor; IEA electronic annotation

Genes annotated directly (2):
- cisd1 (CDGSH iron sulfur domain 1): enables, IBA
- got1 (glutamic-oxaloacetic transaminase 1): enables, IEA

GO term: L-cysteine:2-oxoglutarate transaminase activity
Catalysis of the reaction: L-cysteine + 2-oxoglutarate = 2-oxo-3-sulfanylpropanoate + L-glutamate.
Identifier: GO:0047801
Synonyms: cysteine transaminase activity; L-cysteine:2-oxoglutarate aminotransferase activity
Parent terms: is a amino acid transaminase activity
